Organism: Rattus norvegicus
Source: NCI-Nature Pathway Interaction Database, Enrichment Map gene sets
Note: members projected from human orthologs

Genes (12):
- F2 (coagulation factor II, thrombin)
- F2rl2 (coagulation factor II (thrombin) receptor-like 2)
- Gna11 (G protein subunit alpha 11)
- Gna13 (G protein subunit alpha 13)
- Gna14 (G protein subunit alpha 14)
- Gna15 (G protein subunit alpha 15)
- Gnaq (G protein subunit alpha q)
- Gnb1 (G protein subunit beta 1)
- Myl2 (myosin light chain 2)
- Plcb2 (phospholipase C, beta 2)
- Rhoa (ras homolog family member A)
- Rock2 (Rho-associated coiled-coil containing protein kinase 2)

Pathway: PAR4-mediated thrombin signaling events
